methylglyoxal catabolic process
Danio rerio, Gene Ontology annotations

The chemical reactions and pathways resulting in the breakdown of methylglyoxal, CH3-CO-CHO, the aldehyde of pyruvic acid.

Identifier: GO:0051596
Synonyms: methylglyoxal breakdown; methylglyoxal catabolism; methylglyoxal degradation
Parent terms: is a methylglyoxal metabolic process; is a ketone catabolic process; is a aldehyde catabolic process; is a cellular detoxification of methylglyoxal
Aspect: biological process
Evidence codes: IBA biological aspect of ancestor; IEA electronic annotation

Genes annotated directly (4):
- gatd1 (glutamine amidotransferase class 1 domain containing 1): involved in, IBA
- pnkd (PNKD metallo-beta-lactamase domain containing): involved in, IEA
- park7 (parkinson protein 7): involved in, IBA
- hagh (hydroxyacylglutathione hydrolase): involved in, IEA
